Curated Gene Ontology annotations of one organism
Evidence codes: ISS sequence or structural similarity

cytoplasm (cellular component, GO:0005737)
- gyrA (DNA gyrase subunit A): located in, ISS

Organism: Mycobacterium xenopi
